Gene set: breast cancer down regulated
Species: Homo sapiens
Database: Enrichr library Enrichr Users Contributed Lists 2020
Set type: gene lists contributed by users
Resource: https://maayanlab.cloud/Enrichr

Genes (511):
RAB8B, GPR176, FKRP, VIM, MDFIC, DST, SHOX2, BAG2, CDK15, IGFBP7, HP1BP3, GBP3, IL7R, LIF, MAPRE2, NUAK1, GLIS3, CAMK1, PDCD5, DNAJC18, AXL, DNM3, LRP12, COTL1, LRRC8A,
ELK3, MAP7D3, ANXA1, RFK, KATNAL1, SRPX, ARSJ, GALNT5, ADAMTS6, RAB32, KIF1B, TIMP3, EXT1, MNDA, TMEFF1, ABCF2-H2BK1, STRIP2, SSH2, CDC42, AKAP12, SPATS2L, MAP1B, BCAT1, RRAS, DPY19L2,
PARP4, SGCB, SPDL1, IL1B, CDC14B, MMP14, LRRK1, OGFRL1, RAMP1, PTX3, MXRA7, NNMT, MYLK, MICB, UBXN8, PTK7, CEMIP, ABCC4, COL6A1, VAMP3, MSN, FRMD6, PLPP1, AGPAT4, SOCS3,
BICD1, MMP16, ERLIN1, FYN, APOBEC3D, KIF7, FTL, LY96, CCDC127, SLC25A37, CALD1, PLEKHO1, TMEM158, OSMR, ITGB1, NCS1, SNHG3, TRIO, CSRP2, TGFBI, VEGFC, IRF1, PSG8, AFP, TIMP1,
LARP6, PROS1, LRCH3, TOX2, SGTB, NGF, CD320, GBP1, DPY19L2P1, ADAM12, PDE7B, APOBEC3F, CLSPN, ERFE, PID1, NDUFS4, MT2A, GLS, SLC35G2, SREK1IP1, GSTO1, FKBP7, SLC35B4, TGFB1I1, MSRB3,
CCDC71L, MIR100HG, BIN3, FSTL1, EPHA2, FMNL3, GTF2E2, SLIT2, GBP2, PI4K2A, CBR3, ST3GAL6, STAMBPL1, DPYD, CKAP4, PHTF1, RECK, OSBPL8, CCDC88A, PLAG1, DUSP6, SPRED1, DSE, P3H2, SERPINB8,
EXOSC10, PRR5L, COL4A2, CAST, ANTXR2, ARHGAP18, CYB5R4, PYHIN1, CXCL1, CXCL3, NEXN, PEX14, SP100, IRAK2, CCBE1, CCDC82, SMPD1, ARHGEF28, CORO1C, ADAMTS12, SYDE1, PPP1R18, UBR4, PAQR5, PBK,
ANKRD33B, NAT14, SAMD9L, HRH1, LIFR, COL5A1, MCTP1, ERI1, AHR, PSG3, IL31RA, DDAH1, PHLDB2, RRAS2, FGFR1, CNRIP1, ZC3H12C, RELB, CLMP, POLH, MCAM, SPRY2, NCAPG, FOSL2, SMAD9,
MBD3, MEF2C, COL4A1, LOXL2, APOBEC3B, ANXA5, BDNF, TFPI, TUBB6, AKR1B1, RUNX2, UROD, AFAP1L1, DOCK5, QKI, PSG4, ETV5, KCTD20, AVEN, ERCC2, GSTP1, ELL2, GNG12, ABHD14A, KLHL21,
TPGS2, AFG2A, DFFA, PAQR8, ACSL4, GEM, HABP4, PSG6, CMTM3, BMP2, CDC14C, FMNL2, CLDN11, PRELID2, DNAJC8, TTL, GBE1, BICC1, MAD1L1, TXNRD1, LIX1L, SPTBN1, GNAI1, MIR4435-2HG, PLPP4,
LHFPL2, PLAC8, NR3C1, IGF2BP2, DUSP7, CLIP4, RHEBL1, ZDHHC2, WNT5B, CFAP58, PTPRR, COPZ2, TGFBR2, GEMIN4, MRTO4, BIN1, CFHR2, PDE4A, NT5E, COLGALT1, TM9SF1, EMP3, CSF1, PRR16, VGLL3,
CD274, CFHR1, AFAP1, CEACAM6, NECTIN3, PDP1, CHIC2, CDH11, EMC1, CDK6, IGFBP6, DUBR, SH3BGRL3, DENND5B, NEGR1, ATXN1, MSC, MAD2L2, RBMS3, SH2D5, POFUT1, MT1X, ACO1, INPP1, PNPLA6,
CCDC50, ANKRD28, FOSL1, NXPE3, DCBLD2, ITGA5, TNPO1, BICD2, CHM, IKBIP, KCTD12, ARF4, ETS1, MIER2, MAPK12, CEP89, HEG1, FHOD3, ERICH1, RFTN1, FOXF2, RTN4, DNER, RCN3, CNTNAP1,
GPALPP1, MIR146A, KIZ, SLC36A4, PLAU, DNAJB4, CSF2, GINS4, FST, MSANTD3, EDIL3, SNX9, FRMD5, TGFB1, P3H1, MTCL1, ITGA3, RGS20, CTSB, TRIOBP, CFL2, AP1M1, HTRA1, SNAI2, TPM2,
CAV1, PRNP, TMEM200B, CFH, MRC2, ISM1, ORAI2, ERRFI1, NRG1, KPNB1, SH2B3, DNAJB5, DYRK3, ANK1, ZEB1, PAG1, SERPINE2, PNMA2, PKD2, APOL6, HRCT1, COL3A1, NREP, JAG1, AP1S2,
FXN, MRPL54, TMEM167A, FAT4, DPYSL2, CENPV, PINX1, LOX, KCNQ5, XAF1, APBA2, AOX1, NUP153, EFHD2, IL1RAP, MICA, RAD18, CCNB1, FN1, PTN, HBEGF, QSOX2, PTPRE, AMPD3, CHST2,
MAFG, CTSC, PSG9, NECAP2, PDLIM4, TNFAIP3, ASAP1, CXCL2, SRGN, NABP1, CEACAM7, PSG1, GFPT2, IGF2BP3, IL6, RGS2, PLEKHM2, KLF12, CHST3, GTF2H1, SACS, MIR452, ITPRIP, MAP7D1, LYN,
PRRX1, NAV3, SERPINE1, HMGA2, SUSD5, CEP112, EVC, EID2B, ASB1, ANXA10, MICAL2, CHPF2, FBN1, CHST7, CEACAM5, LACTB, PLAUR, TXNDC15, FAM171A1, DLC1, APOBEC3G, MYDGF, PYGO1, ARHGAP21, DAB2,
PRKCA, LPAR1, APOBEC3H, STK11, TNC, FGF2, SERPINH1, DDX49, PTPRG, CEP85L, PLOD1, GJA1, SDCBP, EHD2, BRI3, CAMK4, MAMLD1, PHC2, SYNJ2, CLDND1, BYSL, MPP1, COL8A1, TMEM43, ABCF2,
DPY19L2P2, PLCL2, NMT2, ZEB2, TAP2, SSH1, MITF, NIN, STX2, GLIPR1, GYPC, CCDC80, LHX9, GXYLT2, GPX8, ANTXR1, MTMR2, SH3KBP1, DSEL, B3GLCT, IFIT3, NUDC, ZSCAN20, NDUFAF2, CLIC4,
CEACAM1, ABI3BP, PSG7, ETV1, PMP22, MANF, MSANTD3-TMEFF1, COL13A1, STARD9, MAP4, SLC39A14
